Gene list: Neurogenic Inflammation
Species: Homo sapiens
Database: Harmonizome dataset DisGeNET Gene-Disease Associations
Link: https://www.disgenet.org/browser/0/1/0/C0600467
Set type: disease
Association: gene-disease associations curated from genetic association studies
Measurement: genetic association by data aggregation from genome-wide association and other genetic association studies

Genes (18):
IL2, APP, CALCA, MCAM, TRPV1, CIRBP, TRPV4, TACR1, TNFRSF1B, TAC1, AMN, PTGS2, RXRA, TNF, TNFRSF1A, POMC, PNOC, NGF
